GO0042043 neurexin family protein binding
Homo sapiens, miEAA, miRWalk GO mature

microRNAs (10):
- hsa-miR-26b-5p
- hsa-miR-1-3p
- hsa-miR-378a-3p
- hsa-let-7f-5p
- hsa-miR-122-5p
- hsa-miR-124-3p
- hsa-miR-17-5p
- hsa-miR-335-5p
- hsa-miR-16-5p
- hsa-miR-148b-3p
